Organism: Mus musculus
Source: Enrichr library MGI Mammalian Phenotype Level 4 2024
Set type: genes associated with a phenotype
Resource: http://www.informatics.jax.org/

Genes (14):
- Avpr1a (arginine vasopressin receptor 1A)
- Cd22 (CD22 antigen)
- Tg (thyroglobulin)
- Atm (ataxia telangiectasia mutated)
- Ebf1 (early B cell factor 1)
- Xrcc5 (X-ray repair complementing 5)
- Rorc (RAR-related orphan receptor gamma)
- Klhl6 (kelch-like 6)
- Siglecg (sialic acid binding Ig-like lectin G)
- Samsn1 (SAM domain, SH3 domain and nuclear localization signals, 1)
- Tnip1 (TNFAIP3 interacting protein 1)
- Nfkb2 (nuclear factor of kappa light polypeptide gene enhancer in B cells 2, p49/p100)
- Cd72 (CD72 antigen)
- Ptpn6 (protein tyrosine phosphatase, non-receptor type 6)

Gene list: Increased B-1a Cell Number MP:0008167
